# vitamin D response element binding (GO:0070644)

Organism: Mus musculus
Source: miEAA, GO Annotations indirect mature

microRNAs (23):
- mmu-miR-466l-5p
- mmu-miR-297c-5p
- mmu-miR-7b-5p
- mmu-miR-675-3p
- mmu-miR-211-5p
- mmu-miR-466a-5p
- mmu-miR-298-5p
- mmu-miR-297b-5p
- mmu-miR-466i-5p
- mmu-miR-362-3p
- mmu-miR-297a-5p
- mmu-miR-466e-5p
- mmu-miR-466p-5p
- mmu-miR-344f-3p
- mmu-miR-466k
- mmu-miR-1187
- mmu-miR-377-3p
- mmu-miR-1198-5p
- mmu-miR-129-5p
- mmu-miR-466d-5p
- mmu-miR-124-3p
- mmu-miR-511-3p
- mmu-miR-329-3p
